Organism: Rattus norvegicus
Source: Rat Genome Database disease ontology annotations
Evidence codes: ISO sequence orthology

Genes annotated directly (1):
- Afg2b (AAA ATPase AFG2B): ISO from OMIM; ISO from ClinVar PMID:25741868

Disease: NEURODEVELOPMENTAL DISORDER WITH HEARING LOSS AND SPASTICITY
This disease is characterized by hearing loss, global developmental delay/impaired intellectual development, spastic-dystonic cerebral palsy, focal or generalized epilepsy, and microcephaly.
Identifier: DOID:9001315
Synonyms: NEDHLS; SPATA5L1-RELATED DISORDER
Parent terms: is a Neurodevelopmental Disorders; is a Hearing Loss; is a Muscle Spasticity
